Organism: Macaca mulatta
Source: Gene Ontology annotations
Aspect: cellular component
Evidence codes: IBA biological aspect of ancestor

Genes annotated directly (1):
- KMT5A (lysine methyltransferase 5A): is active in, IBA

GO term: polytene chromosome
A type of chromosome in a polyploid cell, formed when multiple copies of homologous chromosomes are aligned side by side to give a giant chromosome in which distinct chromosome bands are readily visible.
Identifier: GO:0005700
Parent terms: is a chromosome
